Set: Acute articular rheumatism
Species: Homo sapiens
Database: Enrichr library Rare Diseases GeneRIF Gene Lists
Set type: genes associated with a disease
Resource: https://www.ncbi.nlm.nih.gov/gene/about-generif

Genes (111):
- ACE (angiotensin I converting enzyme)
- ACTA2 (actin alpha 2, smooth muscle)
- ACVRL1 (activin A receptor like type 1)
- AGT (angiotensinogen)
- AGTR1 (angiotensin II receptor type 1)
- AIF1 (allograft inflammatory factor 1)
- AKT1 (AKT serine/threonine kinase 1)
- BAD (BCL2 associated agonist of cell death)
- BDNF (brain derived neurotrophic factor)
- BMPR2 (bone morphogenetic protein receptor type 2)
- BSG (basigin (Ok blood group))
- C5 (complement C5)
- CACNA1C (calcium voltage-gated channel subunit alpha1 C)
- CACNB1 (calcium voltage-gated channel auxiliary subunit beta 1)
- CALR (calreticulin)
- CD46 (CD46 molecule)
- CRP (C-reactive protein)
- CTLA4 (cytotoxic T-lymphocyte associated protein 4)
- CXCL10 (C-X-C motif chemokine ligand 10)
- CXCL16 (C-X-C motif chemokine ligand 16)
- CXCL9 (C-X-C motif chemokine ligand 9)
- DUSP1 (dual specificity phosphatase 1)
- EDN3 (endothelin 3)
- EDNRA (endothelin receptor type A)
- EDNRB (endothelin receptor type B)
- EPAS1 (endothelial PAS domain protein 1)
- FADS2 (fatty acid desaturase 2)
- FCGR2A (Fc gamma receptor IIa)
- FCGR3A (Fc gamma receptor IIIa)
- FCGR3B (Fc gamma receptor IIIb)
- FCN2 (ficolin 2)
- FGF2 (fibroblast growth factor 2)
- FGF21 (fibroblast growth factor 21)
- GATA5 (GATA binding protein 5)
- HAMP (hepcidin antimicrobial peptide)
- HLA-A (major histocompatibility complex, class I, A)
- HLA-B (major histocompatibility complex, class I, B)
- HLA-C (major histocompatibility complex, class I, C)
- HLA-DQA1 (major histocompatibility complex, class II, DQ alpha 1)
- HLA-DQB1 (major histocompatibility complex, class II, DQ beta 1)
- HLA-DRB1 (major histocompatibility complex, class II, DR beta 1)
- HLA-DRB3 (major histocompatibility complex, class II, DR beta 3)
- HLA-DRB5 (major histocompatibility complex, class II, DR beta 5)
- HLA-G (major histocompatibility complex, class I, G)
- HSPD1 (heat shock protein family D (Hsp60) member 1)
- ICAM1 (intercellular adhesion molecule 1)
- IFNG (interferon gamma)
- IL10 (interleukin 10)
- IL13 (interleukin 13)
- IL17A (interleukin 17A)
- IL1B (interleukin 1 beta)
- IL1R1 (interleukin 1 receptor type 1)
- IL1RN (interleukin 1 receptor antagonist)
- IL2 (interleukin 2)
- IL4 (interleukin 4)
- IL6 (interleukin 6)
- IRF4 (interferon regulatory factor 4)
- ITGA5 (integrin subunit alpha 5)
- KCNA5 (potassium voltage-gated channel subfamily A member 5)
- KCND3 (potassium voltage-gated channel subfamily D member 3)
- KCNIP2 (potassium voltage-gated channel interacting protein 2)
- KCNMA1 (potassium calcium-activated channel subfamily M alpha 1)
- MAPK14 (mitogen-activated protein kinase 14)
- MASP2 (MBL associated serine protease 2)
- MBL2 (mannose binding lectin 2)
- MEFV (MEFV innate immunity regulator, pyrin)
- MIF (macrophage migration inhibitory factor)
- MIR101-1 (microRNA 101-1)
- MIR1183 (microRNA 1183)
- MIR1299 (microRNA 1299)
- MIR204 (microRNA 204)
- MIR223 (microRNA 223)
- MIR328 (microRNA 328)
- MMP1 (matrix metallopeptidase 1)
- MMP9 (matrix metallopeptidase 9)
- MTHFR (methylenetetrahydrofolate reductase)
- MTR (5-methyltetrahydrofolate-homocysteine methyltransferase)
- MTRR (5-methyltetrahydrofolate-homocysteine methyltransferase reductase)
- NFKB1 (nuclear factor kappa B subunit 1)
- NLRP3 (NLR family pyrin domain containing 3)
- NOD2 (nucleotide binding oligomerization domain containing 2)
- NOS3 (nitric oxide synthase 3)
- NPPA (natriuretic peptide A)
- NPPB (natriuretic peptide B)
- OSM (oncostatin M)
- PCNA (proliferating cell nuclear antigen)
- PTK2 (protein tyrosine kinase 2)
- PTPN2 (protein tyrosine phosphatase non-receptor type 2)
- PTPN22 (protein tyrosine phosphatase non-receptor type 22)
- RAC1 (Rac family small GTPase 1)
- RORC (RAR related orphan receptor C)
- RPS6KB1 (ribosomal protein S6 kinase B1)
- SCX (scleraxis bHLH transcription factor)
- STAT3 (signal transducer and activator of transcription 3)
- TGFB1 (transforming growth factor beta 1)
- TIMP2 (TIMP metallopeptidase inhibitor 2)
- TIMP4 (TIMP metallopeptidase inhibitor 4)
- TLR2 (toll like receptor 2)
- TLR4 (toll like receptor 4)
- TLR5 (toll like receptor 5)
- TNF (tumor necrosis factor)
- TNFAIP3 (TNF alpha induced protein 3)
- TRAF1 (TNF receptor associated factor 1)
- TRAF6 (TNF receptor associated factor 6)
- TRB (T cell receptor beta locus)
- TRPM6 (transient receptor potential cation channel subfamily M member 6)
- UNC13D (unc-13 homolog D)
- USP4 (ubiquitin specific peptidase 4)
- UTS2 (urotensin 2)
- VCAM1 (vascular cell adhesion molecule 1)
- VIM (vimentin)
